MAGI2 (Homo sapiens): relations recorded in curated interaction databases

MAGI2 interacts with ACVR2A (BioGRID/HPRD) [PMID 10681527, 15451561]; ADGRB1 (BioGRID) [PMID 23782696]; ADRB1 (IntAct/BioGRID/HPRD) [PMID 11526121, 16316992, 16533813]; AMOTL1 (IntAct) [PMID 17353931]; ARRDC3 (IntAct/BioGRID) [PMID 23236378]; ATN1 (BIND/BioGRID/HPRD) [PMID 9647693]; CRHR1 (BioGRID) [PMID 23576434]; CTNNB1 (BioGRID/HPRD) [PMID 11526121, 11826105]; CTNND2 (HPRD) [PMID 10080919]; DLGAP1 (BioGRID) [PMID 32296183]; DLGAP2 (IntAct/BioGRID) [PMID 32296183]; DLGAP3 (IntAct/BioGRID) [PMID 32296183]; DLL1 (HPRD) [PMID 14529612]; DSCAM (IntAct) [PMID 35914814]; DSCAML1 (IntAct/BioGRID) [PMID 12421765]; EPHA4 (IntAct) [PMID 31413325]; ERBB4 (BioGRID) [PMID 17579610]; GRID2 (HPRD) [PMID 12589829]; LCOR (IntAct) [PMID 35914814]; MAGI1 (IntAct) [PMID 28514442]; MKRN2 (BioGRID) [PMID 32460013]; MORN4 (IntAct/BioGRID) [PMID 32296183]; PDZD11 (IntAct/BioGRID) [PMID 32296183]; PLEKHF2 (IntAct/BioGRID) [PMID 32296183]; PLXNB3 (IntAct/BioGRID/HPRD) [PMID 12421765].
MAGI2 interacts with POLR2A (IntAct) [PMID 17353931]; POLR2B (IntAct) [PMID 17353931]; PRNP (IntAct/BioGRID) [PMID 29791485]; PRRG4 (IntAct/BioGRID) [PMID 23873930]; PTEN (BioGRID/HPRD) [PMID 10760291, 11707428]; RAPGEF2 (IntAct/HPRD) [PMID 10548487]; RHBDL1 (IntAct/BioGRID) [PMID 28514442, 33961781]; RIGI (BioGRID) [PMID 32513696]; RIPK4 (IntAct) [PMID 35914814]; RNPS1 (HPRD) [PMID 12421765]; RPS6KA1 (BioGRID) [PMID 30726710]; SDHA (IntAct/BioGRID) [PMID 30021884]; SMAD1 (BIND) [PMID 15761153]; SMAD3 (HPRD) [PMID 10681527]; SMURF1 (BIND) [PMID 15761153]; SNRPB (IntAct/BioGRID) [PMID 32296183]; TGFA (IntAct/HPRD) [PMID 15652357]; TTBK1 (BioGRID) [PMID 26344197].
MAGI2 is in a complex with DDN (CORUM) [PMID 16751601]; SH3KBP1 (CORUM) [PMID 16751601].